Organism: Rattus norvegicus
Source: Rat Genome Database disease ontology annotations
Evidence codes: ISO sequence orthology

Genes annotated directly (2):
- Nkx2-5 (NK2 homeobox 5): ISO PMID:11457872
- Ryr2 (ryanodine receptor 2): ISO from ClinVar PMID:23861362

Further genes annotated to more specific terms (6):
Popdc2, Scn5a, Tnni3k, Scn1b, Myh6, Lmna

Disease: Cardiac Conduction Defect
Identifier: DOID:9001836
Parent terms: is a Brugada syndrome
Child terms with annotated genes: Cardiac Conduction Defect, Nonspecific (3); Cardiac conduction disease with or without cardiomyoopathy (3)
